# nuclear type mitochondrial complex I deficiency 16

Organism: Xenopus tropicalis
Source: Alliance of Genome Resources disease annotations
Evidence codes: IEA electronic annotation

A nuclear type mitochondrial complex I deficiency that has material basis in homozygous or compound heterozygous mutation in the NDUFAF5 gene on chromosome 20p12.1.

Associated genes (1):
- ndufaf5 (NADH:ubiquinone oxidoreductase complex assembly factor 5): implicated via orthology, IEA based on NDUFAF5 (Hsa)

Identifier: DOID:0112096
Synonyms: MC1DN16; NDUFAF5-RELATED CONDITION
Parent terms: is a autosomal recessive disease; is a nuclear type mitochondrial complex I deficiency
